# nuclear membrane disassembly

Organism: Sus scrofa
Source: Gene Ontology annotations
Aspect: biological process
Evidence codes: IEA electronic annotation

The controlled breakdown of the nuclear membranes, for example during cellular division.

Genes annotated directly (2):
- AKAP8L (A-kinase anchoring protein 8 like): involved in, IEA
- PADI4 (peptidyl arginine deiminase 4): involved in, IEA

Further genes annotated to more specific terms (2):
CDK1, DCTN1

Identifier: GO:0051081
Parent terms: is a membrane disassembly; is a nuclear membrane organization
Child terms with annotated genes: mitotic nuclear membrane disassembly (2)
